NOP58
Homo sapiens, miEAA, NPInter mature

microRNAs (4):
hsa-miR-221-3p, hsa-miR-370-3p, hsa-miR-670-5p, hsa-miR-758-3p
